lethal congenital contracture syndrome
Mus musculus, Alliance of Genome Resources disease annotations

A syndrome characterized by congenital nonprogressive joint contractures. The contractures can involve the upper or lower limbs and/or the vertebral column, leading to various degrees of flexion or extension limitations evident at birth.

Identifier: DOID:0060558
Parent terms: is a autosomal recessive disease; is a spinal disease; is a physical disorder; is a arthrogryposis multiplex congenita; is a syndrome
Child terms with annotated genes: lethal congenital contracture syndrome 1 (1); lethal congenital contracture syndrome 2 (1); lethal congenital contracture syndrome 3 (1); lethal congenital contracture syndrome 4 (1); lethal congenital contracture syndrome 5 (1); lethal congenital contracture syndrome 6 (1); lethal congenital contracture syndrome 7 (1); lethal congenital contracture syndrome 8 (1); lethal congenital contracture syndrome 9 (1); lethal congenital contracture syndrome 10 (1); lethal congenital contracture syndrome 11 (1); lethal congenital contracture syndrome 12 (1)
Evidence codes: IEA electronic annotation

Associated genes (1):
- Mx2 (MX dynamin-like GTPase 2): implicated via orthology, IEA based on VPS1 (Sce)

Further genes annotated to more specific terms (12):
- Adcy6 (adenylate cyclase 6)
- Adgrg6 (adhesion G protein-coupled receptor G6)
- Cntnap1 (contactin associated protein-like 1)
- Dnm2 (dynamin 2)
- Dst (dystonin)
- Erbb3 (erb-b2 receptor tyrosine kinase 3)
- Gldn (gliomedin)
- Gle1 (GLE1 RNA export mediator)
- Mybpc1 (myosin binding protein C, slow-type)
- Nek9 (NIMA (never in mitosis gene a)-related expressed kinase 9)
- Pip5k1c (phosphatidylinositol-4-phosphate 5-kinase, type 1 gamma)
- Zbtb42 (zinc finger and BTB domain containing 42)
